Disease: coronin-1A deficiency
Species: Xenopus laevis
Database: Alliance of Genome Resources disease annotations
Description: A severe combined immunodeficiency that is an actin regulator when mutated results in SCID through inhibition of thymic egress of mature thymocytes into peripheral lymphoid organs.
Identifier: DOID:0060019
Synonyms: CORO1A-RELATED CONDITION; IMD8; immunodeficiency 8; immunodeficiency-8 with lymphoproliferation; SEVERE COMBINED IMMUNODEFICIENCY DUE TO CORO1A DEFICIENCY
Parent terms: is a severe combined immunodeficiency
Evidence codes: IEA electronic annotation

Associated genes (2):
- coro1a.L (coronin, actin binding protein, 1A L homeolog): implicated via orthology, IEA based on CORO1A (Hsa)
- coro1a.S (coronin, actin binding protein, 1A S homeolog): implicated via orthology, IEA based on CORO1A (Hsa)
